# SHOX-related short stature

Organism: Xenopus tropicalis
Source: Alliance of Genome Resources disease annotations
Evidence codes: IEA electronic annotation

A bone development disease characterized by height below the third percentile for chronological age that has material basis in mutation in the SHOX gene or the SHOXY gene on chromosomes Xp22.33 and Yp11.2, respectively.

Associated genes (1):
- shox (SHOX homeobox): implicated via orthology, IEA based on SHOX (Hsa)

Identifier: DOID:0112120
Synonyms: idiopathic familial short stature; ISS
Parent terms: is a monogenic disease; is a bone development disease; is a Growth Disorders
